Smc3 (structural maintenance of chromosomes 3) (part 2 of 3)
Mus musculus, TFLink, small- and large-scale evidence

Targets, continued:
Nhej1 Gmeb1 Fastkd3 Nat2 Prss51 Slbp Mief1 Cpz Lrp11 Higd2a Alg6 Cmip Panx1 Cfdp1 Myo7a Tmem232 Entpd6 Malt1 Slc27a4 Tecpr2 Rnf24 Pagr1a Lcp2 Msl2 Tmem39a
Cox7a2l Col4a2 Mvd Cxxc5 Plcl2 Traip Renbp Ulk2 Pdzrn3 Ly96 Ano7 Mrpl28 Psma7 Coro1a Celsr1 Dusp4 Trgv4 Hs3st2 Arl6ip1 Tmem64 Clcn4 Mvb12a Plekha4 Dcun1d3 Pitpnb
Psma1 Gm20521 Pdgfb Sclt1 Xrcc5 Cntln Zfp385a Mad1l1 Eomes Pou4f1 Ice1 Nucks1 L3mbtl3 Sox12 Upf3a Clk3 Sh3bp4 Snrnp200 Rhob Dhx16 Col6a1 Alox5 Fbxw9 Cd247 Ptp4a2
Ube2k Smarcad1 Sod3 Abca1 Atg13 Tap2 Fam107b Zfp111 Prlr Gcn1 Ifih1 Pigl Hoxa7 Timm21 Ltbp2 Rgs18 Dync1i1 Pnpla7 Cd300lg Glt6d2 Sirt2 Tmem242 Syndig1l Lnpk Mex3d
Zmym6 Jmjd6 Gm3086 Zfp871 Hectd2 Lpcat1 Slx4ip Rbbp4 Med10 Vgf Gpx4 Otp Exoc3 Cntnap1 Hyou1 Hr Phospho1 Tbc1d10b Zfp213 Gm10719 Gm10447 Creb5 Brix1 Acp5 Grm4
H2ac6 Osbpl3 Napa Irf5 Dnase1l1 Accs Rbm22 Lekr1 Slc35a4 Cldnd1 5730522E02Rik Mgat4c Ipo8 Gm21985 Utp20 Slc30a6 Gak Serf2 Ect2 Tnfrsf21 Sh3gl1 Elf2 Banp Pik3r5 Lrrc3c
Arhgef19 Nme7 Calb2 Eml4 Polr2c Cplane1 Zfyve26 Rad50 Mad2l2 Aqp5 Bzw2 Luc7l2 Atf6 Spag4 Trappc3l Lta4h Cntfr Gab1 Cnnm4 Traf4 Arl1 Podxl2 Ifngr2 Tspoap1 Oacyl
Zfp57 Poli Bmp1 Upk2 Zfp595 Pus7l Tent4b Zc3h12b Slc71a2 Ndufb2 Arl4c Plekhh2 Clec4d Brk1 Agtpbp1 Sec61a1 Zmynd19 Zfp949 A630095N17Rik Acbd5 Zfp13 Thsd4 Slco5a1 Hps6 Myh11
Impdh1 Ndufa3 Lima1 Tmem151b Zfp1 Epn3 Cox7a2 Nfat5 Hif3a Hipk1 Ttn Exoc4 Opa1 Mlf2 Tm7sf3 Hexim2 Ppp3cc Dmp1 Extl2 Elovl6 Atp2c1 Zc3hav1 Maff Ndel1 2010109A12Rik
Rnft1 Polr3h Fbxw11 Exosc8 1700010I14Rik Sqor Ppic Serpine2 Gm11175 H2ac4 Map3k20 Ifit2 Nfe2l1 Ap3b1 Aqp3 Bbip1 Egr1 Lrrn3 Virma Rbpms2 Ndufa9 Steap1 Tab2 LTO1 Slc12a5
Trak2 Micu2 4833439L19Rik Ankrd37 Acap2 Neurl2 Clasrp Rplp1 Mta2 Strap Ano1 Ssrp1 Ccpg1 Or1m1 Tmem229b Mreg Htr1b Akirin2 Srgap1 Ing5 F3 Lrrc14 Hoga1 Paqr3 Hs3st3b1
Frmd4a Pou5f2 Eef2k E2f5 Cadm4 Srp68 Slc9a4 Polr2e Pigs Acad9 Ift20 Acbd7 Rps17 Septin11 Znhit3 Endou Pccb Elovl1 Acadsb Lpar3 Hnrnpab Asxl1 Tmem131l Spag7 Atxn3
Flna Ndufv3 Mtnr1a Ctsc Psg19 Spns1 Smpd1 Trav8-1 Hcfc1r1 Ptger4 Ccdc138 Srsf1 Ube2l6 Commd2 Has2 Kcng2 Asb3 Aida Tiam1 Wdfy1 Nkiras1 Atg5 Mitf Mfsd1 S100a3
Ptrh2 Tmco1 Copg1 Zfp426 Erap1 Fzd1 Cdk5r1 Thoc3 Myl10 Pcbp3 Cep76 Lsr Impa2 Dph3 Rnf214 Ntng2 Txlnb Rnaseh2a Nsmf Pde4dip Rhot2 Cyp4f16 Tmem26 Trim34b Lrrc8a
Pcif1 Kifc5b Triap1 Ankrd2 Atg16l1 Abtb1 Dph5 Susd6 Gprc5b Dysf Zcchc10 3110082J24Rik Fbxo36 Plxnc1 Bloc1s4 Aatk Prpf31 Dlx4 Zkscan16 Crim1 Zfp106 Cradd Sort1 Hspg2 Oprd1
Cep72 Rnf43 Timcc Rdh5 Eci1 Sf3a2 Kmt2e Sorcs1 Poc1b Fndc4 Lsmem1 Trpm7 Abhd15 Zfyve9 Cnot2 Adam19 Prss23 Cenps Arhgap28 Sp3 Chmp6 Aldh1a7 Rrp1b Rmi2 Bag6
Cpeb3 Dock5 Icos Hsp90b1 Atg101 Brd2 Gm12185 Icosl 2700049A03Rik Gltp Ddx3y Sf3b4 Fbxo17 Cpne2 Phlda1 Kctd3 Pik3ca Pstk Lyrm7 Dock11 Rbm45 Qpctl Taf12 Klhl26 Lin28a
Dpep3 Rbm38 Tspan33 Ccdc82 Dlk1 Tesk1 Lgi4 Fhod3 Rpa3 Gtf2f1 Pla2g10 Foxj2 Il11ra1 Fahd2a Tomm40l Ercc6l2 Ndst1 Trim12c Fry Cast Ankrd10 Pgbd1 Vmn1r27 Ncmap Tmem170
B9d1 Nfix Rpl35 Zmym4 Raly Bin3 Kif17 Atp5f1c Uso1 Mtrex Fbxl19 Nfya Lypla1 Mgat5 Dock10 Tenm4 Sh3bgrl Ebf4 Sdk1 Gpt2 Disc1 Slc29a3 Pan3 Prodh2 Actr3b
Crybg2 Gpr63 Mapk15 Fastk Cd274 Edaradd Mob4 Lrp6 Mios Ece2 Rabggtb Cox15 Agpat3 Snx18 Srp9 Cript Ift140 Mterf1b Sema6b Ubash3b Senp6 Mix23 R3hdm2 Dcun1d2 Or5ac16
Mycn Nol9 Hoxa4 Pop5 Pcnx2 Dcakd Cfap210 Polr2a Cep295 Fam221b Vps4a Sdhaf2 Pigz Hipk3 Cep19 Nxph3 Myo6 Cmtm6 Calm1 Pou5f1 Chmp1a Tmem97 Dcp1b Plekhf2 Zfp740
Gje1 Rnf122 Fnbp1l Naa12 Ubl5 Slf1 Map4 Sele Tmem9 Zmiz2 Ap1m1 Itpr1 Ptpn21 Dop1b Hnrnpa1 Madd Inpp5k Ppp1r3g Psip1 Hspb3 Capn1 Atxn1 Tspan14 Rab2b Nuak2
Ubb Cenpf Akap1 Taf3 Slc2a8 Taz Kank4 Get4 Rps3a1 Klhl12 Cops7b Mroh8 Asph Inafm1 Nedd9 Trpc4 Pcdha9 Slc24a3 Tbcd Mad2l1bp Neu2 Kmo Dbi Ppip5k2 Lxn
Rwdd1 Efnb3 Cops8 Exd1 Rec114 Acot7 Ccr9 Upf2 Nuf2 Mbp Kazald1 Smyd5 Slain1 Rxra Arhgap45 Ptpn2 Slc17a5 Trav17 Fut9 Rusc2 Frmpd1 Galnt15 Ivns1abp Lpcat3 Pcdha11
Scgb1b30 Mtrr Cyb5d1 Fam216a Sh3glb2 Acsl4 Hs6st3 Net1 Coa5 Riox1 1810024B03Rik Cand1 Acap3 Mllt10 Nub1 Gm9903 Rab40b Fzd9 Cimap1a Wnt3a Lzts2 Ipo7 Pcna Clic1 Jmjd4
Col4a1 P4ha2 Fscn1 Prpf4b Smg5 Usp18 Rack1 Tor1aip1 Samd1 Zbtb18 Cpeb2 Poglut3 Phospho2 Zfyve27 Cmc2 Spag1 Zfp628 Zfp960 Nt5el Slc2a4 Tm9sf3 Pkp3 Procr Rassf9 Apbb3
Fbf1 Fibp Ap1s1 Tshz2 Xylb Gjb2 Eny2 Trp53rkb C1rl Kctd15 Cdca7l Tcea1 Med14 Khdrbs2 Smim5 Baalc Prpf39 Gpsm1 Pi16 Arf3 Dusp22 Yeats4 Uba5 Hrk Wdr18
Lcorl Slu7 Cacna1e Tjp2 Elob Stk39 Orc6 Fam227b Dnmt3b Pitpnc1 Baiap2 Layn Cul9 Iqck Fam163b Kcnh6 Vmn1r71 Fosl2 Serpinb1a Hgh1 Coq5 Sbf1 Gulp1 Crtac1 Adora3
Ei24 Dnajc1 Mrtfb Traf1 Larp4b Dcst1 Ifrd1 Slc46a1 Dpp6 Eef1akmt3 Caskin1 Noc4l Supt3 Nrm Pdlim7 Cln3 Cops2 Tgfbr1 Slc31a2 Abhd12 Cfap54 Fstl3 Dmxl2 Apbb2 Pitx3
Armc9 Kpna2 Cpped1 Gxylt1 Pde4d Bud31 Plpp6 Saal1 S100a6 Hoxc13 Magea6 Amfr Ncapg2 AI987944 Srr Tmed2 Dlg1 Smim26 Ighv1-53 Ppl Nek4 Sds Elk4 Podn Ascc2
Dnpep Zbtb44 Ccnb1 Exoc1 Pik3ap1 Eif2b3 Bambi Gramd1b Hnrnpl Lrguk Cbx1 Trim29 Spata25 Ears2 Arhgap39 P4htm Wdr95 Unc119b U2surp Pmpcb Dgat1 Rpp14 Syp Cibar1 Tm9sf4
Tpr Ablim3 Has3 Hemk1 Uqcr10 Arcn1 Vcl Eef1a1 Gm10382 Mrpl35 Vps37d Rbfa Zranb1 Prr14 Zim1 Krt8 Tnfsf18 Or6c38 Aldh1l2 Dcaf15 Rmnd1 Cd82 Paip2 Thoc6 Prpf38b
Ank3 Cpne5 Pycr2 Cul1 Afmid Adhfe1 Ndufa5 Derl3 Vps8 Zmat5 Klrd1 Lhx3 Eloa Amn1 Tm7sf2 Mgme1 Plxnb1 Icmt Hace1 Upp2 Adra1b Pigx Vwa8 Wdr46 Gm6658
Trav6-4 Thoc1 Aqp9 Kif16b Rgs8 Setd5 Shisa5 Rab27b Derl2 Arpc3 Tmem165 Kansl3 Slc25a12 Bace2 Etv3 Stam2 Zdhhc7 Bmp2k Akt2 Tuba8 Cnep1r1 Tdh Ypel5 Zfp318 Ncstn
Tssk3 Nod2 Cpsf2 Ctcf Wdr38 Arg1 Tfam Acsf3 Unc13a Rps27a Gpr158 Gcnt4 Tubd1 Il17rc Mrpl43 Cep95 Cpeb1 Atp11b Anapc11 Tmem132a Tmem38b Gm5414 Rhof Ecsit Sulf2
Shcbp1 Mafg Adam33 Mast3 Eif1ad10 Prkar1b Gnl2 Gata6 Grid2ip Snap29 Lamtor1 Psmb1 Ppp2r3a Tbck Fdx1 Mrpl16 Pex12 Exosc4 Smim12 Orc5 Lmo4 Sema3b Zscan26 Dcaf5 Hcrtr1
Vstm2a Tspan5 Il4ra Pcnx1 Atmin Kiaa1522 Zfp719 Atxn2 Rbsn Pinx1 Pgs1 Pik3ip1 Copb1 Itpripl2 Plpp1 Mrpl9 Serpinb6a Chst10 Adcy3 Nrbf2 Cars2 Pkig Tmem268 Rexo4 Tifab
Fcho1 Rnf38 Akt1 Drc1 Clec4g Ccni Crlf2 Spata33 Snx2 Ola1 Sez6l Tbl3 Galnt17 Ecm1 Cpeb4 Carf Brme1 Tmed5 Lmf2 Gm20695 Cplx2 Nudt5 Arhgef7 Gata3un Igfbp7
Psmd2 Stim1 Kcnip1 Gpc6 Atp9a Cdyl Rnf150 Sucla2 Tmub2 Mbd5 Hmox1 Amotl1 Mms19 A130057D12Rik Tpi1 P2rx1 Tle3 Herpud2 Tesmin Commd5 Grep1 Disp1 Taok2 Stat6 Pwp1
Nt5c1a Ebf2 Itgb5 Ctnna3 Mro Chrdl2 Phlda3 Runx1t1 Ldlrad4 Tbc1d19 Fgf10 Rapgefl1 Galt Ddo Hagh Fbxo6 Xpo6 Rps11 Coprs Dio1 Itga8 Ube3d Kifc1 Spdl1 Abca2
Ighv14-4 Sox6 Supt4a Itih3 Samd4 Rab11fip4 Tent5b Mef2c Entrep3 Plpp5 Zfp653 Ube2c Smad4 Ulk4 Arpin Golga4 Baz1a Spin1 Fndc3a Aox1 Pkia Oaz2 Grk6 Pon3 Ap3m1
Hapln2 Map3k12 Kbtbd11 Mtmr14 Snrk Ttc13 B3gnt8 Pdcd2l Rapgef2 Clec11a Wdr48 Septin7 Sorbs2 Zbtb9 Rnf149 Tbc1d9b Sys1 Trim32 Exosc3 Sulf1 Zc3h15 Aif1 Calhm5 Kbtbd6 Capza1
Fam221a Crispld2 Mef2d Haspin Slc35b2 Tfap4 Sp140l2 Ebpl Bcorl1 Sack1e Tex10 Arpc4 Meis3 Foxn2 Zmynd8 Tulp1 Pi4ka Cdc50a Nedd8 Agps Tnfaip3 Ccz1 Caml Dnttip1 Prkdc
Uxs1 Commd6 Sarnp Sra1 Tmem163 Tgfb2 Zfand4 Narf Pxdc1 Tafa3 Rheb Cbarp Supv3l1 2310009B15Rik Phactr2 Abcd4 Smim10l1 Cby1 Mrps25 Iars1 Fbxo22 Kctd12 Prss48 Cimip3 Lrrc8d
Kmt2b Cyth3 Ptpn1 Ntn1 Pigv Ubn2 Ckap2l Usp49 Tgfb1 Hes2 Ascl4 Tnni2 Dab2 Aptx Trgv3 Ccdc157 Ist1 Plcd1 Ppm1j Rnf216 Cd48 Rnf170 Mndal Spmap2 Zfp444
Mc5r Tpst2 Stc2 Chfr Agbl5 Zbp1 Ddx39a Rnaseh2c Ssh1 Gosr1 Pafah1b3 Rpl23 Exoc2 Dyrk1a Itpkb Chuk Ilk Itga6 Micos10 C2cd2l Tmem208 Tcirg1 Mcat Zfp597 Suclg2
Tob1 Gnpda2 Mblac2 Ca7 Prr13 Emg1 Rlf Cd160 Immp1l Noc2l Eef1akmt2 Slc75a1 Pcdhgb1 Tpk1 Vdac2 Grin3a Smad7 Nck2 Cebpzos Adgrb3 Ajuba Capn5 Crisp2 Hoxb7 Usp12
Mark2 Slc20a1 Stk24 Thtpa Paxip1 Ddx47 Gbp4 Trav8d-1 Zfp113 Fbxo46 Lims1 Cyb5b Atp8b2 Gbp10 Ampd3 Ankhd1 Rab3d Garin1a Rmdn3 Il1rapl2 Man2a2 Nlgn1 Lin54 Tbc1d17 Mob3c
Ociad2 Trav3-1 Zfp217 Tmem44 Mtmr9 Xpc Ccnb2 Cd151 Cacna1a Rph3a Cox6a2 Gm2a Edc4 Mertk Or8g30 Polk Sncb 2610021A01Rik Abhd8 Zbed4 Zc3h12c Asap2 Ehd2 Zfp61 Apex2
Atxn1l Mdc1 Uqcrc1 Ccdc71l Ap1ar BC049762 Tsc22d3 Mest Ddrgk1 Kpna3 Dnajb1 Gnpat Atg9b Farsb Zfp146 Slc35a2 Trav1 Dhrs7 Zfp91 Nab2 Best1 Pcdhb2 Adh1 Eno2 Kdm1b
Lin37 Ints3 Mrpl21 Trav9d-1 Tmem63c Pkib Dennd4c Rcor3 Marchf10 Abtb2 Caprin2 Nupr2 Slc30a1 Foxp2 Ift54 Btbd18 Xpo1 Abhd17a Afap1l1 Lratd2 Mppe1 Zfpl1 Fam78b Rab7b Scyl1
Acss2 Mex3b Zcchc4 Ralgds Dnm3 Chmp7 Klhl10 Bptf Ing1 Hsf2bp Elp1 Ndufab1 Glipr2 Ccdc93 Mrpl50 Sec24d Timmdc1 Wdr26 Gse1 Pank1 Cuedc2 Tmem270 Sdhd Gna15 Ndrg2
Slc35e1 Stip1 Tnks Pigq Haao Adamts16 Npr3 Fbxo9 Gimap9 Phf10 Phf1 Btaf1 Arhgef17 Sh2b1 Gbx1 Rb1 Rpf1 Castor1 Tigd3 Prss36 Inava Axdnd1 Ctss Nde1 Gbp9
Zfp998 Ccdc177 Rpl4 Dnajc2 Tfrc Abcb6 Madcam1 Dnajc11 H2ac11 Fem1b Fign Trappc2l Arnt Ncs1 Otulin Ptpn6 Cdkn1a Chrac1 Ttl Kcnk15 Prkcg Plekha8 Top6bl Irf3 Epas1
Gm10549 Zfp697 Kcna7 Ifitm6 B3glct Syne3 Tiprl Phf3 Fau Hrh2 Gpr18 Rin1 Ndufa6 Gdf5 Psmb3 Asf1a Hlcs Bola2 Ctla4 Garem2 Cyb5r4 Lrch4 Pakap Tpgs2 Nt5c3b
Hmgb3 Fcho2 Tbc1d10a Iffo1 Pcdhb10 Shisal2a Coq8a Erln B230307C23Rik Ifrd2 Zmiz1 Ap4b1 Lad1 Fbxo27 Ccdc9 Nsmce3 Aox4 Zfp655 Dhodh Mkrn2 Cnih4 Atn1 Atl3 Ehhadh Zfp963
Phtf2 Mcmbp Mid2 Ndufaf8 Tmc6 Pfas Gm9955 Cr2 Tmem132b Popdc1 Pcdhb15 Ykt6 Chit1 Ssbp2 Tmem51 Med20 Hmbox1 Lmln Rhov Cacnb3 Pwwp2a Eaf1 Zfp638 Wee1 1700113H08Rik
Bltp3b Tpgs1 Fxr2 Kcnk10 Nle1 Trp53inp1 Pthlh Cyb5r3 Trav23 Os9 Zfp617 Amz1 Rsrc1 Fam43a Arhgap29 Pcdhb9 P4ha3 Nampt Hyal2 Wdr31 Tmem8b Rbm46 Cdkl3 Gdnf Homer1
Asb15 Rbks Raet1e Sos1 Rrp7a Stt3b Vamp2 Chmp3 Prr12 Anapc7 Ppp1r26 Kif23 Col14a1 Ccdc137 Gnaq Sema3g Gata3 Fgd6 Gas2l1 Spc25 Fscn2 Ifngr1 Pgm2 Cabin1 Rybp
Cyth1 Pus10 Rpl29 Atic Adamtsl4 Plb1 Arpc5l Chd6 Slc39a13 Fam120a Sf1 Zfp418 Tlcd3a Wdr47 Mphosph10 Bola1 Sacm1l Smurf1 Spats2l Zswim7 Sec24c Magi3 Ostc Rc3h2 Cdc7
Prkci Naa15 Tac1 Efcab11 Rgs6 Tor1aip2 Rai1 Lef1 Acot1 Ddx17 Pcdhga6 Tmem89 Rpgr Snrnp27 Svop Mrpl1 Pbrm1 Adcy10 Abcg1 Ctnna1 Insyn2a Rnf220 Rc3h1 Slc33a1 Sarm1
Glis3 Atp8b1 Gstp1 Tas2r41 Zscan22 Fev St3gal3 Rabgap1 Psmc4 Lmo1 Rfpl4b Dipk2a Nxnl2 Eloc Wnt4 Csf2 Rcbtb2 Elavl4 Coro2b Arid3b Utp6 Tmem168 Tmeff1 Pltp Cdc26
Pole4 Ttll13 Bbs5 Rrp9 Zfp87 Hspa5 Ezr Plekhg1 Bdnf Arpp21 Setd7 Cemip2 Usp16 Irx5 Msrb1 Slc9a8 Ddx39b Il6st Cep162 Ctnnd1 Usp34 Mettl21a Tulp3 Tmed4 Exosc10
Nat8f7 Ttyh1 U2af1 Klra1 Zfp36l1 Dyrk3 Ostf1 Ahcyl2 Hibch Nopchap1 Mcm3ap Rfx3 Kcna3 H4c1 Kcnj11 Cfap251 Eif2d Gpaa1 Repin1 Coro7 Tcf4 Arhgap26 Tardbp Bend4 G3bp2
Naa60 Elf3 Ighv1-67 Fgf15 Klc1 Gm10392 Tdp2 Tcte2 Acad11 Mfsd6 A930033H14Rik Zfp345 Bcl2l11 Ramac Gys1 Plgrkt Lap3 Jarid2 Ints5 Cyb5r1 Zfat Anapc15 Spic Nr2c1 Mea1
Ap3s1 Rubcnl Tmem175 Anapc16 Itk Impact Gabpb2 Tomm70a Atxn7 Cilk1 Ppp3cb Mipep Atp5mc3 Neurl4 Igfbp2 Npcd Tbrg1 Susd2 Tube1 Fam133b Vps72 Trpv6 Lamp2 Med19 Gm5444
Odc1 Plekhj1 Ripor3 Slc25a22 Pcdhga2 Retreg3 Cdc16 Nxpe3 Ncaph2 Zfp189 Dock9 Ptms Ncoa6 Pcdh19 Ube2j2 Tbrg4 Fbxw10 Dnm1l Rpgrip1 Rabggta Med29 Acadvl Tmem143 Cant1 Tmem147
Dlgap4 Kctd6 Hdgf Jkamp Aco2 Tm4sf1 Tuba1a Tcf12 Osbp2 Sez6 Litaf Crlf3 Dctn5 Cdk5r2 Mlx Impdh2 Ramp2 6430550D23Rik Asrgl1 Prkag3 Sobp Ccdc77 Sptssb Snapc3 Tmem79
Specc1l Bcl6 Ppargc1b Smyd2 Lrig2 Steap2 Pcyox1l Krabd5 Nubp2 Rps6 Mcm7 Sorl1 Ttc19 Nudt3 Cideb Zfp429 Rasgef1c Pik3r2 Asap1 G2e3 Fads2 Oard1 Gm9978 Zbtb16 4930544D05Rik
Trpc4ap Rpgrip1l Egln1 Hcn1 Rad9a C2cd3 Tnfsf9 Ap4m1 Lysmd3 Eva1c Dusp1 Sesn1 Mcf2l Nes Pcgf5 Fen1 Cd1d1 Dusp8 Rerg Tanc2 Ttc21a Aspscr1 Dhrs3 Sp4 Tti2
Pygl Trim44 Plaat5 Sars2 Insyn1 Vldlr Vegfc Adck2 Kctd20 Sypl1 Cflar Dynll1 Tspan6 Rnf4 Dclk1 Tmem129 Mettl4 Mnat1 Ep400 Slc39a8 Bbs1 Fam185a Mtus1 Fam234a Zfp511
Med24 Letm1 Mtrf1l Nus1 9430015G10Rik Gm10644 Mrps6 Fam117b 2210016L21Rik Mrps16 Trim14 Cped1 Mpdu1 Casz1 Dnajc8 Slc25a1 Mapda Mllt11 Nr1h3 Ercc6l Slc35h1 Mdm4 Atosa Frs3 Psd4
Auts2 Zfp2 Creb3l1 Il17rd Hoxa1 Krt16 Sco1 Fam241b Glis1 Anks1b Spry1 Mtnd2 Jpt1 Synpo2 Tubg2 Zfp729b Ppp1ca C1ql1 Kif21a Ccna1 Cuedc1 Morf4l2 Abcc4 Trav9-2 Svil
Prkg2 Cep85l Arhgap24 Agbl3 Dnai2 Rufy3 Mysm1 Nhlrc3 Raf1 Prn Cmya5 Srpk2 Cox6b1 Kcnh3 Atp1b2 Rbm43 Mapkapk3 Rac3 Etfrf1 Flad1 Ptges2 St6galnac2 Ublcp1 Syt7 Trappc1
Timeless B3galt1 Selenoo Hsf1 Cbx4 Qsox1 Gm28053 Slc31a1 Zfp219 Podxl Cyb561 Or2y11 Snd1 Pex1 Gm42957 Slc36a1 Nipsnap1 Pxn Paqr4 Mypop Brinp3 Zbtb47 Nme2 Scarb2 Plekha2
Tlcd5 Islr2 Malsu1 Kif21b Aamp Rnaseh1 Ercc2 Smagp Tob2 Gtf2h1 Inpp1 Pbx4 Fbxl9 Cnih2 Wiz Kank3 Slc9a1 Rcbtb1 Fam78a Mepce Amph Serbp1 Abhd16a Keap1 Paics
Foxo3 Hap1 Ncf4 Lama4 Tmprss12 Lcmt2 Ccr10 Abhd2 Tnnt1 Mecr Mtln Copz1 Nrbp1 A4galt Gm26965 Psmg4 Zfp185 Ppp1r9b Ripk2 Brca2 Rnd3 Eif2ak1 Hus1 Herc6 Hk1
Rrp12 Zfp36 Nxn Gm9925 Dexi Ttf1 Cald1 Zswim3 Ass1 Mrpl20 Hspe1 Ess2 Ezh2 Ccna2 Tmem185b Rab32 Ccdc124 Tnfrsf12a Gh Hspb9 Arih2 Chmp1b2 Nme3 Cdk5 Kcnh4
Gm7168 Xxylt1 Krt222 Hvcn1 Prkrip1 Apoo Arfrp1 Rab27a Smg6 Plcb4 Vps50 Ghr Smarcc2 Gipc1 Gan Zfp414 Eid2b Kiz Mgst3 BC029722 Or11m3 Brinp2 Trav12-1 C1qa Arl14ep
Fads1 Marchf4 Fam171a2 1810062G17Rik Coa4 Opn3 Mllt3 Setd6 Ndrg1 Fam149a Nod1 Zfp639 Pik3c2b Ambra1 Chid1 Ube3b Map3k1 Inpp4a Det1 Pklr Irag2 Ppil4 Anapc10 Csnk2a1 Epn2
Bmf Abca8b Prss32 Tom1l2 Fbxl18 Calcrl Or10aa1 Ttll5 Txnrd3 Rsbn1 Phax Unkl Nherf1 Fto Pfn4 Ddt Qng1 Ggps1 Ppil2 Stxbp1 R3hcc1 Zdhhc21 Lpin3 Cys1 Zfand2b
Zfp710 Rpl24 Smad3 Ppp1r12c Socs2 Kif11 Rpl22 Slc4a8 Nsd3 Atp10d Cxcl3 Ccr5 Vcam1 Rspry1 Fam180a Chadl Pcbd2 Tmem59 H2az1 Sepsecs Miox Dnm2 Tafa4 Mcfd2 Stk11ip
Pag1 Tusc3 Stat3 Map3k6 Lyzl6 Nkiras2 Pigk Senp2 Chd1l Misp3 Cacna1c Pdp1 Slc38a1 Pink1 Kcp Bahcc1 4933430I17Rik Plekhd1 Klhl2 Nedd4 Slc1a4 Ppp1r9a Selenom Lmnb2 Slc25a26
Tmem33 Rpa1 Il17d Luc7l Zfp110 Necap1 Eif2ak4 Vat1l Tbx3 Slc25a15 Hsp90aa1 St6gal1 Slc1a2 Styx Nrxn2 Morn5 Chpf2 Wnt9a Cox14 Gm42688 Wdr3 Katnip Mis18bp1 Tekt2 Paox
Tmem278 Ror1 Ctsw Serpina12 Pkd1 Pick1 Sack1h Phactr4 Bend5 Rbp7 Adam15 Sugp1 Perp Phf21a Smarcd3 Cog1 Prrt3 Sell Tbata Casp3 Lrp2bp Arhgap18 Lpp Chst2 Irx6
Vps13d Ptk2 Zscan2 Unc13c Ndufc1 Prrx2 Ak3 Mapk1ip1l Calcr Rap1gap Fyco1 Ccdc33 Pik3r4 Nptx1 Zfp248 Adam10 Mrps7 Racgap1 Larp6 Cbln1 Ppp2r3d Adgrb1 Mecom Rtf2 H3-3a
Nrtn Shc1 Scn1a Mafa Emb Ssbp1 Parpbp Amdhd1 Fam167a Hunk Pla2g6 Rnf183 Fgfr2 Gcc1 Trbv20 Golph3l Actn4 Gfra2 Ppp5c Nsa2 Ubxn11 Gpbp1l1 Cyb5rl Knl1 Nmt2
Ube2e1 Sdha Mindy2 Hmgcr Efhd2 Scaf4 Togaram2 Isg15 Tma16 Eif3d Lgals3bp Tmt1a Sugct Rad51d Vars1 Pcdhb12 Poldip3 Insig2 Abhd17b Spsb4 S100a4 Eif3l Cd47 Poc5 Otop2
Grk2 Ccdc85a Hrc Lax1 Slc12a9 Morn1 Rnf6 Jag2 Fbxo11 Pcnt Wdr53 Magi2 Map3k7cl Clcn3 Cd300lb Hccs Mapk9 Hjurp Arhgef12 Coasy Xpr1 Rpe Tm2d2 Zdhhc4 Mettl25b
Rab3il1 Iqgap2 Fdft1 Usp36 Dguok Mrfap1 Picalm St6galnac6 Mbtd1 Focad Ccdc148 Rrs1 Slc41a1 Tm2d3 Gtpbp1 Ccdc181 Tox2 Srf Cep164 Rufy1 Ing3 Msi2 Rreb1 Lsm14b Usp6nl
Kcnq5 Rab11a Wwtr1 Gucd1 Zfp395 Slc25a53 Pmf1 Gm27029 Dgkd Slc25a31 Rnasel Padi4 Gm3453 Adprh Wdr83 Cgrrf1 Pcdhb14 Rpl7 Zbtb6 Ppp3ca Ctdsp2 Riok3 Supt7l Nsun3 Dlg5
Vps51 Pcca Pla2g1b Cdca4 Abca7 Dtl Eif3b Itga3 Macroh2a2 L3hypdh Gemin4 Thbs1 Med21 Rmnd5a Ints13 Limk1 Rttn Rpp30 Kmt5c Cul5 Rbbp5 Dipk1a Stmn1 Trappc5 Kdm2b
Ccdc127 Snrpd1 Slc44a3 Ogn Nemp2 Ttc3 Tap1 Cep78 Gpr156 Smpdl3b Hlf Spred3 Toe1 Eno3 Myo18a Kif20b Fbxw2 Rpl19 Gfer Usp29 Prickle1 Chchd4 Cnr1 Ercc3 Ssc5d
Timp3 Wscd2 Ddit4 BC035044 Ankrd17 Ube2t Htr4 Wnt5b Gsg1 Vrk1 Myo1c Ankrd33b Scfd1 Foxo4 Selplg B3galnt1 Vkorc1 Atf7 Angpt1 Ankmy2 Slc16a4 Mbtps1 Eps8 Zfp850 Rpl18a
Tcf23 Carm1 Lyst Gm3646 Ttyh3 Thrb Thra Tomm22 Faxc Spart Ap5s1 Fgf4 Klhl15 Rras2 Mlxip Slc6a19 Rfk Col13a1 Pelp1 Serp2 Dnai3 Mcrip2 Cfh Usp10 Bhlhe40
Trav7-1 Efnb1 Ddx59 Ift57 Rnf207 Ggcx Pcdha6 Gm20431 Ccny Smpd4 Fzd3 Usp30 Ucp2 Pik3r1 Tent4a Mdga1 Ldlrad3 Pcid2 Rbm12b1 Noto Nploc4 Cited1 Tmem170b Map3k8 Acbd3
Eea1 Tusc2 Cptp Rsl24d1 Riox2 Mdn1 Skap2 Calm3 Ush1g Apol9a Ccnyl1 Tgfa Pcdh15 Col18a1 Pfdn2 Haus6 Pm20d2 Hira Mcph1 Med6 Zbtb1 Or6c8b Golga5 Hectd1 Col5a2
Calm2 Dnal4 Sag Stx11 Ralgapa1 Abca14 Snrpe Eif2s1 Naa40 P2ry1 Ap3d1 Zfp354a 2310057M21Rik Sgo2 Gata2 Hp1bp3 Mlh3 Mas1 Trim30b Slc3a2 Mnd1 1700056E22Rik Paip1 Trpm3 Trp53inp2
Plekha7 Hmg20b Capn7 Zfp560 Tg Thg1l Smpx Rassf7 Akr1b10 Syde1 Nadk Drap1 Pdcd6ip Cmtm8 Acad10 Ccr7 Dph7 Kif7 Pllp Man2a1 Prpf3 Rela Adam5 Eif5b Pradc1
Lamtor3 Prelid1 Sema4c Or2v2 Spg7 P2rx4 H1f4 Polrmt Prex2 Meltf Lysmd2 Zfp607b Scn8a Afg1l Dck Adap2 Rarb Slc19a3 Ccdc30 Map3k14 Osbpl5 Mogat1 Dhps Khsrp Ctbp2
Pigg Mchr1 Xndc1 A930004D18Rik Zfp62 Ifit1 Efna5 Spring1 Gramd1c Abcd3 Atp6v0a2 Mtbp Slx4 Tbpl1 Smarcc1 Txndc11 St3gal4 Hhex Lemd2 Tbxas1 Mgat3 Sp2 Nudt17 Tprkb Cnot12
Scd4 Tm6sf2 Kansl1 Tmem209 Edrf1 Bcl2 Hycc1 Rnasek Rad51b Zfyve1 Gm5148 Lair1 Prelid2 Golim4 Tcp11l2 Cep70 Rpl37 Aip Ampd1 Gzmm Apobec3 Kcnj2 Tmem201 Srrm1 Nip7
Lman2l Lao1 Noct Qdpr Pax3 Btc Plekho2 Slc5a8 Mapk8ip2 Oas1d Eif3i Smc5 Galnt7 Wdr1 Crebzf Kdm3b Pisd Lamc3 Ikbkg Cox8a Rps6ka2 Slc4a2 Celsr3 Acvr1 Sec61b
Ccne1 Gss Zfp703 Glcci1 Cnot6l Mknk2 Tzmp1 Antxr1 Reps1 Cdc37 Ints6 Klhl29 Fam20a Rnf135 Nhsl2 Gng10 Furin Foxa3 Sppl3 Usp8 Cenpu Cutc Zfp319 Lsamp Npsr1
Parp8 Cldn1 Dgcr6 Vopp1 Pnpla2 Clcn5 Kctd2 Alox12e Tasor Ran Alkbh6 Sdc2 S100a11 Prrt1b Syf2 Rtn4 Il2rb Epha2 Mrpl53 Usp11 Primpol Pced1a Pcdhb18 Mosmo Cdc37l1
Rtn4rl1 Kcnj8 Grb2 Zbtb14 Cdc123 Chaf1b Sgms1 Krt72 Oga Trbv12-2 Arl4a Tdrd7 Uba6 Recql4 Myl12b Clcf1 Ptdss2 Fbxo7 Gem Arhgap8 Lemd3 Rhbdd1 Atp11c Nkx2-1 Abhd3
Eps15l1 Atad5 Mrps18a Otud7b Lrwd1 Cds2 Fmnl1 Slc35e3 Mttp Prpf40a Tnk1 Usp43 Ccdc12 Sec11c Trim34a Tmem65 Rictor Rab22a Tmed1 Nnt Rasl11a Ddx46 Rab28 Meis2 Maf
Rcc1 Znhit2 Hscb Dcun1d1 Dtx3l Vps33a Fan1 Ssbp3 Syn3 Vamp1 Mgst2 Snx14 Zc3h12a Spata20 Lyrm4 Dio2 Trmt1 Stx16 Metap1 Tab1 Rps2 Or52n4 Slc29a1 Arid3c Alkbh2
Postn Ppp4r3a Dhx30 Gbp8 Utp25 B4galt3 Stx6 Agk Drd1 Ptcd2 Ngdn Pdgfa Ccl20 Dhx9 Il3ra Camkk2 Unc50 Ido2 Lrp4 Ehd1 Izumo1r Tnfsf12 Oscar Foxf1 Ubxn6
Rbak Rmnd5b Pld5 Ltn1 Gstp2 Dip2b Cdk4 Cyb561d1 Slc25a23 Fam98c Lipa Aifm3 Cutal Ubox5 Parp3 Abcc5 Cdkn2d Ddx1 Pcp4 Bmp8a Brox Pex5 Wdr55 Man2c1 Gtf2a2
Nckap1 Ttc7 Ddhd1 Wls Zbtb25 Otos Rhoh Tmem200a Lrrc71 Dhfr Nup85 Cdc42bpa Grcc10 Mbd6 St8sia4 Etv4 Mgat1 Hnrnpu Kmt2a Kcnj6 Mms22l Prdm11 Nr1d1 Spcs2 Taf4
Gm16181 Dok6 Urb1 Ift25 Ing4 Maml3 Mrpl32 Aqp8 Hmg20a Rmp64 Katnal2 Mgll Ifi47 Ephb1 Abca4 H2bc18 Drg2 Mtif3 Zfp229 Aldh6a1 Gm9949 Garem1 Zfp825 Pir Nsun7
Dynlt2b Tenm3 Zfp763 Ngly1 Pms1 Krtcap2 Fasn Rars1 Aopep Stat5b Ppp2r5e Nup37 Dxo Zfp608 Med27 Elovl2 H2ac7 Tcaim Pld4 Fam199x Slc37a1 Acaa2 Ippk Mfhas1 Armc10
Rmc1 Adgre5 Vdac3 Ybx1 Sbf2 Hspb2 Zdhhc16 Fam53b Tbl1xr1 Pcdhb4 Nt5dc3 Mrpl18 Kbtbd7 Slc25a25 Yap1 St7 Ccdc90b Lingo2 Crocc Prdm10 Slc9a7 Thoc2l Zc3h4 Strada Igkv8-24
Gjc1 Cpsf1 Nkain2 Sh3kbp1 Rp2 Drc4 Kctd7 Slc7a6os Rnf5 Pdgfc Ski Rtn4r Tubgcp2 Rbm34 Fancm Cfap52 Frs2 Brms1 Twist1 Ruvbl1 Plekhm3 Plcl1 Sod1 Stk32b Trappc14
Marchf1 Mfng Uhmk1 Mtfr1l Gabpa Pcbp2 Yaf2 Pak1ip1 Hs1bp3 Plscr4 Prkg1 Utp23 Tgfb3 Erlin1 Tm4sf5 Tmod2 Gpatch8 Uck2 Ctdspl2 Pkdcc Ift70a1 Fkbp3 Tubgcp4 Clec4a2 Saxo6
Taok1 Taf6l Gng2 Zfp764 Oxsm Tmem186 Plekhf1 Psme2 E030030I06Rik Eif2ak2 Lyplal1 Znfx1 Zbtb45 Slc35a1 Lrrc66 Stk32a Dnajb9 Slc25a32 Ercc5 Cand2 Pstpip1 Prxl2c Hrh3 Timm22 Copa
Bbs7 Wdr6 Elmod1 Vsir Ptprf Fkbp4 Jade2 Sbsn Ct47 Tle1 Polr2i Oaz1 Csnk2a2 Khdrbs3 Rnf181 Cdcp2 Iffo2 Hars2 Map7d1 Capn15 Dram2 Stag2 Slc9d1 Zfp874b Tal2
Hey2 St6galnac3 Bivm Ppm1f Fbl Dcc Vasn BC106179 Lin7b Sec22b Atg4d Chd3 Ptpn14 Ighv1-49 Vegfa Smox Catspere2 Fkbp1a Mrpl34 Noc3l Cd276 Prtg Exd2 Nectin2 Fech
Ntn5 Hoxc5 Cerk Catip Cd99l2 Fam53a Cnn3 Zranb3 Slc6a21 Slc39a11 Ubxn8 Gm26938 Umad1 Dnttip2 Il4 Mterf4 Cdc25b Sncaip Rida Scara5 Cdadc1 Cops9 Lepr Tmem231 Soat1
Nfs1 Prmt3 Rbm17 Ahdc1 Shprh Agap3 Bcat2 Smg1 Letmd1 Gm10720 Ccbe1 Flywch1 Epb41l4a Epb41 Utp18 Safb Zfp276 Sharpin Ca13 Gdpd1 Hnrnpa3 Elovl7 Slc37a2 Psat1 Nbeal2
Rfng Golga3 Efnb2 Trim39 Als2cl Secisbp2l Cnr2 Zfp1004 Rps7 Cd8a Myrf Grb7 Samd8 Top3b Coch Macf1 Kdsr Cks2 Qprt Nelfb Trim41 2810021J22Rik Cx3cl1 Troap Setd2
Smok2a Nek11 Fgfrl1 Nol8 Prkce Unc13d Foxm1 Srp14 Desi2 Osr2 Lkaaear1 Kif6 Ubac2 Atp1b1 Crebl2 Prune1 Oxr1 Echs1 Dglucy Plxna4 Pak4 Ubap1 Aph1b Trpm4 Rrp8
Hid1 Cyfip2 Ubr2 Ccn4 Zfp746 Taco1 Pgrmc1 Gsg1l Eci2 Zfand5 Pmpca Tox Fh1 Pgap2 Atp13a2 Tnfsf10 Gatad2b Atp1a1 Tor3a Cdc6 Chmp5 Apc Add3 Kdm1a Svopl
Dip2a Pex5l Larp7 Cracr2a Wnt11 Caprin1 Ugcg D5Ertd579e Slc25a13 Tas1r1 Braf H1f10 Mnmip1 Tmem62 Thbd Cd44 Nog Mmgt2 Nwd2 Lyzl4 Mthfsd Dnajb12 Ap3s2 Slc35a5 Xcl1
Kdelr2 Nbeal1 Naga Pex7 Afdn Mtch2 Phip Cryz Spsb2 Timm10 Rplp0 Zfp512 Rrn3 Dhrs13 Spc24 Lynx1 Hmgn5 Rbm4 Rai14 Tor4a Tmem86b Ptprt Cyb5r2 Polr2j Tnfrsf1a
Stx4a Tatdn2 Fbp2 Slc35d3 Ecd Zcchc8 Slc6a8 Synj1 Dusp7 Kctd10 Epn1 Cdo1 Gm10722 Il12b Kansl1l Kpna1 Tmem63a Polr3g Set Mrps31 Scrt1 Cetn3 Sertad4 Ptch1 Zfp51
Trpm8 Btbd10 Sgk1 Dok2 Gm10699 Snx7 Dpp4 Dnaaf10 Trav5-1 Pheta2 Me2 Pelo Nenf Vezf1 Trpm5 Adcyap1 Cc2d1b Sufu Cdca5 Klhl6 St6galnac5 Fbxo38 Ankrd6 Dnajb4 Gpr137
Pola2 Traf6 Slc16a14 Lrrc27 Dscam Pet117 Gpn2 Khnyn Ctxn1 Mc1r Wdr45b Fhdc1 Lrrcc1 Lig1 Bmi1 Nucb2 Tex48 Wipf2 Fnip2 Eva1b Ube3c Ppp4r3b Arl6 Wdr20 Prdm9
Crybg1 Scn2a Rab3gap2 Bard1 Dlst Steap3 Anks1 Uros Zfp239 Scp2 Maskbp3 Ttc34 Popdc3 Arf4 Atpaf1 Galnt18 Txndc17 Nckipsd Diablo Pde4b Ptpn12 Arl5a Nipal3 Tyw1 Eif4h
Diaph3 P2ry10 Srfbp1 Lrfn3 Hmgcs1 Irgm1 Slc4a3 Cnpy3 Trim69 Cers6 Fmc1 Mcee Rtl5 Rgp1 Grm8 Nsmce4a Rab39a Clec2d Taf11 Klhl17 Rab12 Plcxd2 Tet3 Scaf11 Cxcl10
Igfbp3 Defb21 Dnah10 Bcl6b Srd5a3 Ptprk Mybbp1a Kcnc1 Zswim4 Tnfrsf22 Acer2 Slc60a1 Ptgdr2 Akirin1 Lyset Med4 Sack1d Plekhb2 Prrc2b Creb3 Nudt13 Mesd Pdcd10 Nkapl Fgfr1
Rbm14 Snapc1 Zfp41 Spice1 Ggct Urgcp Tmem177 Sema5a Gdi1 Galns Zzef1 Epha3 Sox11 Tars2 Cfap97d1 Osm Sprtn Mterf2 Rnf168 Top1mt Tk1 Pcsk7 Epb41l2 Col19a1 Dapk2
Rpain Ewsr1 Prr23a3 Tspan13 Nkain4 Scn5a Tnrc6c Susd3 Pcdhb7 Foxred1 Fuca2 Abcg3 Blzf1 Nras Cog3 Tmem179b Esam Ankle2 Cplx3 Dtymk Katnb1 Lrrtm1 Nup42 Arfgap1 Mtmr4
B9d2 Trdv1 Hdac7 Nup155 Thap4 Nfib Slc25a36 Mfsd11 Rp9 Tomm20 Dnaja4 Unc45a Irf4 Myb Pagr1b Nop58 Zwilch Zfp988 Tsen34 Dyrk1b Naa16 Hmgb2 Mapkbp1 Mien1 Sh3bp2
Mtss1 Fance Cstdc2 Mrps15 Def6 Gpatch1 Etv1 Cyp51 Snx8 Foxj3 Ncbp3 Zfp60 Ankdd1b Slc25a4 Rad52 Atp13a3 Cep20 Rad54l2 Itpk1 Cdk11b Riok1 Mllt1 Cyld Huwe1 Psme3ip1
Cep350 Med13l Otud1 Aldh2 Angel2 Dtwd1 Etf1 Pclo Or6c2b Nit2 Dbnl Ticam1 Gpc5 Midn Ythdf2 Nppc Ldha Kmt5a Tmem108 Lifr Clgn Rhbdf2 Blnk Necab2 Fntb
Catsperd Itsn2 Dtnb B4galt5 Kdm4c Grap Cog8 Anxa6 Zfp707 Crk Ptgs1 Mtmr1 Resp18 Ppil3 Bzw1 Bcs1l Armc1 Mtnd4l Pex11b Tmem167b Setx Brpf1 Bcor Eef1d Ifnar2
